# monodictyphenone biosynthetic process

Organism: Aspergillus nidulans FGSC A4
Source: Gene Ontology annotations
Aspect: biological process
Evidence codes: IMP mutant phenotype

The chemical reactions and pathways resulting in the formation of monodictyphenone.

Genes annotated directly (9):
- mdpB: acts upstream of or within, IMP PMID:20139316
- mdpD: acts upstream of or within, IMP PMID:20139316
- mdpE: acts upstream of or within, IMP PMID:20139316
- mdpF: acts upstream of or within, IMP PMID:20139316
- mdpG: acts upstream of or within, IMP PMID:20139316
- mdpK: acts upstream of or within, IMP PMID:20139316
- mdpL: acts upstream of or within, IMP PMID:20139316
- orsA: acts upstream of or within, IMP PMID:21658102
- stcA: acts upstream of or within, IMP PMID:21658102

Identifier: GO:1900815
Synonyms: monodictyphenone anabolism; monodictyphenone biosynthesis; monodictyphenone formation; monodictyphenone synthesis
Parent terms: is a ketone biosynthetic process; is a secondary metabolite biosynthetic process; is a phenol-containing compound biosynthetic process; is a carboxylic acid biosynthetic process; is a monodictyphenone metabolic process
